Organism: Mus musculus
Source: miEAA, miRPathDB GO Cellular component mature

microRNAs (9):
mmu-miR-1191b-3p, mmu-miR-1224-5p, mmu-miR-208a-3p, mmu-miR-208b-3p, mmu-miR-27a-5p, mmu-miR-3080-3p, mmu-miR-3964, mmu-miR-653-5p, mmu-miR-7650-3p

microRNA set: plasma membrane bounded cell projection
